Relations of Saccharomyces cerevisiae MRPS5 in curated interaction databases, through Pathway Commons

MRPS5 interacts with CCM1 (IntAct/BioGRID) [PMID 11805826, 16429126]; CCR4 (BioGRID) [PMID 29158339]; CCT3 (IntAct) [PMID 19536198]; EHD3 (IntAct/BioGRID) [PMID 11805826, 16429126]; MRP1 (IntAct/BioGRID) [PMID 11805826, 16429126, 16554755]; MRPS12 (IntAct/BioGRID) [PMID 16429126, 16554755]; MRPS16 (IntAct/BioGRID) [PMID 11805826, 16429126, 16554755]; MRPS17 (IntAct) [PMID 16429126, 16554755]; MRPS28 (IntAct/BioGRID) [PMID 11805826, 16429126, 16554755]; MRPS35 (IntAct/BioGRID) [PMID 16429126, 16554755]; MRPS9 (IntAct/BioGRID) [PMID 11805826, 16429126, 16554755]; NAB2 (BioGRID) [PMID 19840948]; ORC1 (BioGRID) [PMID 20595233]; PSD2 (IntAct/BioGRID) [PMID 11805826, 16429126]; PUS7 (IntAct/BioGRID) [PMID 11805826, 16429126]; RPS17A (IntAct) [PMID 16429126]; SSA1 (IntAct/BioGRID) [PMID 19536198]; SSA2 (IntAct) [PMID 19536198]; TAN1 (IntAct) [PMID 16429126]; UTP20 (IntAct/BioGRID) [PMID 11805826, 16429126]; XRN1 (IntAct) [PMID 16429126].
MRPS5 is in a complex with EHD3 (IntAct) [PMID 14681455, 25609543, 28154081]; MRP1 (IntAct) [PMID 14681455, 25609543, 28154081]; MRPS12 (IntAct) [PMID 14681455, 25609543, 28154081]; MRPS16 (IntAct) [PMID 14681455, 25609543, 28154081]; MRPS17 (IntAct) [PMID 14681455, 25609543, 28154081]; MRPS28 (IntAct) [PMID 14681455, 25609543, 28154081]; MRPS35 (IntAct) [PMID 14681455, 25609543, 28154081]; MRPS9 (IntAct) [PMID 14681455, 25609543, 28154081].